Organism: Mus musculus
Source: Gene Ontology annotations
Aspect: molecular function
Evidence codes: ISS sequence or structural similarity

Genes annotated directly (1):
- Mppe1 (metallophosphoesterase 1): enables, ISS

GO term: GPI-mannose ethanolamine phosphate phosphodiesterase activity
A phosphoric diester hydrolase activity that removes the ethanolamine phosphate from mannose 2 of a GPI anchor.
Identifier: GO:0062050
Parent terms: is a phosphoric diester hydrolase activity
